# decreased gastrocnemius weight

Organism: Rattus norvegicus
Source: Rat Genome Database, Mammalian Phenotype annotations

reduction in the weight of the two-headed large muscle of the posterior portion of the lower hindleg, the most superficial of the calf muscles

Genes whose perturbation gives this phenotype (1):
- Ngly1 (N-glycanase 1): PMID:32259258

Identifier: MP:0009422
Parent terms: is a abnormal gastrocnemius weight
